Organism: Mus musculus
Source: MSigDB 2026.2.Mm, GO biological process

Members (9):
- Kit (Kit proto-oncogene receptor tyrosine kinase)
- Foxc1 (forkhead box C1)
- Cxcr4 (C-X-C motif chemokine receptor 4)
- Tgfb1 (transforming growth factor, beta 1)
- Cxadr (coxsackie virus and adenovirus receptor)
- Tgfbr1 (transforming growth factor, beta receptor I)
- Itgb1 (integrin beta 1 (fibronectin receptor beta))
- Dmrt1 (doublesex and mab-3 related transcription factor 1)
- Cxcl12 (C-X-C motif chemokine ligand 12)

Set: GOBP_PRIMORDIAL_GERM_CELL_MIGRATION
primordial germ cell migration
Exact source: GO:0008354
